Gene set: SYVN1
Species: Homo sapiens
Database: Harmonizome dataset Pathway Commons Protein-Protein Interactions
Description: synovial apoptosis inhibitor 1, synoviolin. This gene encodes a protein involved in endoplasmic reticulum (ER)-associated degradation. The encoded protein removes unfolded proteins, accumulated during ER stress, by retrograde transport to the cytosol from the ER. This protein also uses the ubiquitin-proteasome system for additional degradation of unfolded proteins. Sequence analysis identified two transcript variants that encode different isoforms. [provided by RefSeq, May 2011] (NCBI Entrez Gene Database, 84447)
Link: http://www.ncbi.nlm.nih.gov/gene/84447
Set type: interacting protein
Association: protein-protein associations from low-throughput or high-throughput protein-protein interaction data
Measurement: association by data aggregation

Genes (56):
AMFR, APOB, APP, ASGR1, ASGR2, ATF6, ATN1, ATP6AP1, ATXN3, AUP1, BSG, CLU, DERL1, DERL2, DHH, ERLEC1, ERLIN1, ERLIN2, ERN1, FAM8A1, GPR37, HERPUD1, HEY1, HEY2, HFE,
HLA-A, HSPA5, HTT, IHH, NPLOC4, NSFL1C, OS9, PDIA2, PSMD2, SEL1L, SELENOS, SGK1, SHH, STXBP5L, SVIP, TMUB1, TP53, TYR, UBC, UBE2D2, UBE2D3, UBE2J1, UBE2U, UBE2Z, UBXN6,
UBXN8, USP19, USP7, VCP, WFS1, YOD1
